Disease: Alport syndrome
Species: Xenopus tropicalis
Database: Alliance of Genome Resources disease annotations
Description: A syndrome disease that is characterized by glomerulonephritis, end-stage kidney disease, and hearing loss.
Identifier: DOID:10983
Synonyms: Alport's syndrome; congenital hereditary hematuria; DISEASE OF GLOMERULAR BASEMENT MEMBRANE; familial nephritis; hematuria nephropathy deafness syndrome; hematuric hereditary nephritis
Parent terms: is a monogenic disease; is a nephritis; is a syndrome; is a collagen disease; is a Urogenital Abnormalities
Child terms with annotated genes: Alport syndrome 3A (1); Alport syndrome 2 (1); X-linked Alport syndrome (1)
Evidence codes: IEA electronic annotation

Associated genes (4):
- col4a5 (collagen, type IV, alpha 5): implicated via orthology, IEA based on COL4A5 (Hsa)
- LOC100489735 (matrix metalloproteinase-18): marker via orthology, IEA based on MMP3 (Hsa)
- LOC100491214 (matrix metalloproteinase-18): marker via orthology, IEA based on MMP3 (Hsa)
- mhc2-dab (major histocompatibility complex, class II, DA beta): implicated via orthology, IEA based on HLA-DRB1 (Hsa)

Further genes annotated to more specific terms (2):
- mpv17 (mitochondrial inner membrane protein MPV17)
- myh9 (myosin heavy chain 9)
